brush border assembly
Canis lupus familiaris, Gene Ontology annotations

The aggregation, arrangement and bonding together of adjacent microvilli through the formation of Ca(2+)-dependent adhesion links between them, forming a brush border.

Identifier: GO:1904970
Synonyms: brush border formation
Parent terms: is a cellular component assembly
Child terms with annotated genes: intermicrovillar adhesion (2)
Aspect: biological process
Evidence codes: IEA electronic annotation

Genes annotated directly: involved in, IEA (4):
CDHR5 CALML4 CDHR2 USH1C
